Transcription factor: NR2C1 (nuclear receptor subfamily 2 group C member 1)
Species: Homo sapiens
Database: ChEA3 tissue library, upper GI
Content: genes co-expressed with the factor in samples of this tissue

Co-expressed genes (300):
NTF3, GS1-309P15.4, RP11-235D19.2, TUBB8, ATP6AP1L, TMEM200B, RP11-395M19.1, LLPAC-136A2.1, RP11-504P24.5, MTND2P11, SERPINA12, RPL34P17, RP5-1174J21.2, RP11-318K12.1, EPS15P1, NDUFB1P2, UBA52P5, RP11-729L2.2, KCTD17, UBA52P6, NPM1P5, IMMP2L, RPL12P17, RP11-727F15.14, RPL12P39,
RP11-290L1.4, ABCC6P2, NEIL3, RP11-268I9.1, RECK, EPHX4, CEP126, SLC52A1, RHBDL3, PABPC1P3, VCPKMT, CTC-487M23.8, MTCYBP14, H3-3B, RP11-734J24.1, RCN3, RFX1, TAF5, ORAI1, ANKRD7, RP11-406H23.5, APOC1, PTRH1, BMP4, CIMIP2A,
DNAJC5G, HMGB1P41, NUP85, RP11-452J6.2, THOC6, VCAM1, AC073465.3, CPAP, FIGN, TNFSF9, FRG1JP, ZFAND1, RPL12P15, VPS45, DNM3, RP11-710M11.1, CCDC17, NAPB, RP4-682C21.2, RP5-859M6.1, RPL21P106, UBA52P3, TMEM138, UQCRHL, SMIM3,
OSTC, DRC12, METTL21A, RFX8, RP11-21G15.1, CCDC66, POLR2G, RBM8A, SLC16A10, RHEB, ENPP5, CETN3, AKAP9, DNAH7, VEGFA, MTND4P30, RPL22, RPL5P28, C8orf76, AL513523.1, AL513523.2, ZNF625, MGC2752, ELOC, IGF2BP1,
CEP20, ABT1, HSP90AB7P, DAD1, RPL27A, RPSAP36, TRIQK, SON, TSLIG1, KCNB2, ZNF442, ZNF738, DNAH9, MTREX, CTC-554D6.1, CABCOCO1, BBS5, RPL26L1, KATNBL1P6, RPS25, POGLUT2, NPHP3-ACAD11, CFAP97D1, CFAP221, AC012314.1,
AC012314.2, AC012314.3, AC012314.4, AC012314.5, AC012314.6, CREB5, CIMIP1, NSUN4, ALKAL2, MYCBPAP, SFT2D1, CIMIP2C, TMEM174, RP11-1094M14.1, METTL4, ALKBH4, RGPD1, CTF1, EPB41L4B, ITK, TTC21A, SPATA6, RPS19P3, NPM1P52, HSPE1P25,
AC005086.1, HOXA6, ABCC6, COXFA4, DRC3, DACT3, APELA, TMEM190, MOK, CGRRF1, CIB4, RP11-481N16.1, RSPH10B, RP11-229A12.2, RPL12P38, RP11-124L9.1, RP11-175B9.2, CDC25C, DLEC1, PDE6D, RPL5P11, ODAD2, EFHC1, RPL29P2, TMEM59,
RP11-175P19.2, CDKL3, NEK5, GLI1, ADGB, ZNF859P, SGO1, ZNF706, RP11-21M7.2, P4HTM, CTCFL, KIAA1958, SLC7A2, RAB40B, MCHR2, ZNF215, EPS8, CFAP300, FNTA, GPC6, HHLA1, KRABD4, TAS2R4, FXYD3, ARMC3,
LRRIQ1, EPHA8, AGR3, RPL41, ADAMTS12, FABP2, AC026348.1, RP11-108M9.5, FMO4, AC002310.17, C18ORF21, RP1-152L7.5, CCP110, PABPC1P12, CIDECP1, BEST4, DOC2A, EID3, PES1P2, CEACAMP10, RP11-231P20.6, ARMH1, CNTN5, RPL19P18, SIRT5,
LRRC71, MAD2L1, LENG9, RP11-364M6.1, RPL7P47, PIK3CG, XCR1, PSENEN, GPATCH11, TUBGCP2, CYP1A2, AADAC, STYXL2, AC013474.4, HYLS1, EGFEM1P, AP006285.1, AP006285.2, PTPRT, SRRM1, NEDD8, SLC16A9, DNAI1, PLA2G4B, SFXN1,
CTD-2265D6.2, ZBBX, CCDC68, DNAAF1, SRSF7, TMEM53, ATG5, FASTKD3, IFT88, PTGDS, RGS22, ZNF615, NCKAP5, TRPV3, CFAP91, RPS23P8, CCDC150, AC079248.1, LDLRAD1, RP11-462B18.1, ATG4B, CNPY2, LCA5, RAD51AP1, RPS12,
CFAP46, RP5-827C21.1, RP11-492M23.2, RP11-849F2.7, RP11-744K17.8, PNRC2, ZNF814, DEGS2, SSBP2, DELE1, AC093142.2, UPF3AP2, H2BC26, DCST2, ARL16, COMT, CES4A, SLC22A11, DTYMK, RP11-26H16.1, LVRN, ALG2, AC005776.1, DASS-23B5.1, DORIP1
